Organism: Sus scrofa
Source: Gene Ontology annotations
Aspect: biological process
Evidence codes: IEA electronic annotation

Genes annotated directly (1):
- PUS7 (pseudouridine synthase 7): involved in, IEA

Further genes annotated to more specific terms (1):
CER1

GO term: regulation of mesoderm development
Any process that modulates the frequency, rate or extent of mesoderm development.
Identifier: GO:2000380
Parent terms: is a regulation of developmental process
Regulates: regulates mesoderm development
Child terms with annotated genes: negative regulation of mesoderm development (1)
